breast metaplastic carcinoma
Drosophila melanogaster, Alliance of Genome Resources disease annotations

A breast carcinoma that represents a mixed group of malignant neoplasms characterized by the histologic presence of two or more cellular types.

Identifier: DOID:4680
Synonyms: metaplastic carcinoma of breast; metaplastic carcinoma of the breast
Parent terms: is a breast carcinoma
Evidence codes: IEA electronic annotation

Associated genes (1):
- Ccn (Ccn): implicated via orthology, IEA based on Ccn6 (Mmu)
